# regulation of microvillus organization

Organism: Homo sapiens
Source: Harmonizome dataset GO Biological Process Annotations 2025
Set type: biological process
Association: gene-biological process associations from curated gene annotations
Measurement: association by literature curation

Any process that modulates the frequency, rate or extent of a process involved in the formation, arrangement of constituent parts, or disassembly of a microvillus. (Gene Ontology, GO_0032530)

Genes (8):
- ATP8B1 (ATPase phospholipid transporting 8B1)
- CDHR2 (cadherin related family member 2)
- CDHR5 (cadherin related family member 5)
- FSCN1 (fascin actin-bundling protein 1)
- PODXL (podocalyxin like)
- PRKCSH (PRKCSH beta subunit of glucosidase II)
- TWF2 (twinfilin actin binding protein 2)
- USH1C (USH1 protein network component harmonin)

Link: http://amigo.geneontology.org/amigo/term/GO:0032530
